# regulation of nucleocytoplasmic transport

Organism: Canis lupus familiaris
Source: Gene Ontology annotations
Aspect: biological process
Evidence codes: IEA electronic annotation

Any process that modulates the frequency, rate or extent of the directed movement of substances between the nucleus and the cytoplasm.

Genes annotated directly (2):
- TMEM53 (transmembrane protein 53): involved in, IEA
- NUP214 (nucleoporin 214): involved in, IEA

Further genes annotated to more specific terms (49):
- ANP32B (acidic nuclear phosphoprotein 32 family member B)
- BAG3 (BAG cochaperone 3)
- CAMK1 (calcium/calmodulin dependent protein kinase I)
- CD36 (CD36 molecule)
- CDH1 (cadherin 1)
- CHP2 (calcineurin like EF-hand protein 2)
- DDX39A (DExD-box helicase 39A)
- DHX9 (DExH-box helicase 9)
- DMAP1 (DNA methyltransferase 1 associated protein 1)
- ECT2 (epithelial cell transforming 2)
- EFCAB7 (EF-hand calcium binding domain 7)
- EP300 (E1A binding protein p300)
- FERMT1 (FERM domain containing kindlin 1)
- FRAT1 (frequently rearranged in advanced T-cell lymphomas)
- GAS6 (growth arrest specific 6)
- GSK3B (glycogen synthase kinase 3 beta)
- HCLS1 (hematopoietic cell-specific Lyn substrate 1)
- HDAC3 (histone deacetylase 3)
- HHEX (hematopoietically expressed homeobox)
- IPO5 (importin 5)
- IWS1 (interacts with SUPT6H, CTD assembly factor 1)
- KHDRBS1 (KH RNA binding domain containing, signal transduction associated 1)
- LEP (leptin)
- MAVS (mitochondrial antiviral signaling protein)
- MLLT6 (MLLT6, PHD finger containing)
- NEDD4 (NEDD4 E3 ubiquitin protein ligase)
- NFKBIA (NFKB inhibitor alpha)
- NRDE2 (NRDE-2, necessary for RNA interference, domain containing)
- NSUN2 (NOP2/Sun RNA methyltransferase 2)
- NUP153 (nucleoporin 153)
- PIK3R2 (phosphoinositide-3-kinase regulatory subunit 2)
- PRKCD (protein kinase C delta)
- PRKD1 (protein kinase D1)
- PTPN14 (protein tyrosine phosphatase non-receptor type 14)
- PTPN22 (protein tyrosine phosphatase non-receptor type 22)
- RAN (RAN, member RAS oncogene family)
- RAPGEF3 (Rap guanine nucleotide exchange factor 3)
- RBM22 (RNA binding motif protein 22)
- SETD2 (SET domain containing 2, histone lysine methyltransferase)
- SIRT6 (sirtuin 6)
- SP100 (SP100 nuclear antigen)
- TGFB1 (transforming growth factor beta 1)
- TPR (translocated promoter region, nuclear basket protein)
- TRIM28 (tripartite motif containing 28)
- UBR5 (ubiquitin protein ligase E3 component n-recognin 5)
- UHMK1 (U2AF homology motif kinase 1)
- WNK1 (WNK lysine deficient protein kinase 1)
- XPO4 (exportin 4)
- ZPR1 (ZPR1 zinc finger)

Identifier: GO:0046822
Parent terms: is a regulation of intracellular transport
Regulates: regulates nucleocytoplasmic transport
Child terms with annotated genes: regulation of protein import into nucleus (25); negative regulation of nucleocytoplasmic transport (7); positive regulation of nucleocytoplasmic transport (34); regulation of protein export from nucleus (15); regulation of RNA export from nucleus (11)
